Organism: Homo sapiens
Source: GenCC gene-disease validity submissions

Genes (1):
- STT3A (STT3 oligosaccharyltransferase complex catalytic subunit A): moderate (autosomal dominant, Ambry Genetics); definitive (autosomal dominant, ClinGen) PMID:19167329 PMID:34653363; strong (autosomal dominant, Labcorp Genetics (formerly Invitae)) PMID:34653363; strong (autosomal dominant, PanelApp Australia) PMID:23842455 PMID:28424003; 1 more

Disease: congenital disorder of glycosylation, type Iw, autosomal dominant
Identifier: MONDO:0859223
